# SERTAD2

Organism: Homo sapiens
Source: miEAA, miRTarBase mature

microRNAs (59):
- hsa-miR-124-3p
- hsa-miR-1247-3p
- hsa-miR-1277-5p
- hsa-miR-128-3p
- hsa-miR-134-5p
- hsa-miR-146a-5p
- hsa-miR-146b-5p
- hsa-miR-151a-5p
- hsa-miR-155-5p
- hsa-miR-183-5p
- hsa-miR-190a-3p
- hsa-miR-205-5p
- hsa-miR-210-3p
- hsa-miR-216a-3p
- hsa-miR-2681-5p
- hsa-miR-296-3p
- hsa-miR-31-5p
- hsa-miR-3118
- hsa-miR-3136-5p
- hsa-miR-32-5p
- hsa-miR-324-5p
- hsa-miR-33a-5p
- hsa-miR-340-5p
- hsa-miR-3681-3p
- hsa-miR-375-3p
- hsa-miR-3911
- hsa-miR-4302
- hsa-miR-4427
- hsa-miR-4434
- hsa-miR-4439
- hsa-miR-4468
- hsa-miR-4513
- hsa-miR-4516
- hsa-miR-4531
- hsa-miR-4659a-3p
- hsa-miR-4659b-3p
- hsa-miR-4662a-3p
- hsa-miR-4778-3p
- hsa-miR-4799-5p
- hsa-miR-5011-5p
- hsa-miR-5692a
- hsa-miR-5703
- hsa-miR-616-3p
- hsa-miR-6781-5p
- hsa-miR-6809-5p
- hsa-miR-6850-3p
- hsa-miR-6855-3p
- hsa-miR-6857-3p
- hsa-miR-6875-3p
- hsa-miR-7-5p
- hsa-miR-7151-5p
- hsa-miR-7153-5p
- hsa-miR-7847-3p
- hsa-miR-7855-5p
- hsa-miR-924
- hsa-miR-92a-3p
- hsa-miR-92b-3p
- hsa-miR-93-5p
- hsa-miR-98-5p
